# pyruvate transmembrane transport

Organism: Homo sapiens
Source: Gene Ontology annotations
Aspect: biological process
Evidence codes: IDA direct assay; IEA electronic annotation

The directed movement of pyruvate across a membrane.

Genes annotated directly (4):
- SLC16A1 (solute carrier family 16 member 1): involved in, IEA
- SLC16A7 (solute carrier family 16 member 7): involved in, IDA PMID:32415067; IDA PMID:9786900
- SLC16A3 (solute carrier family 16 member 3): involved in, IDA PMID:31719150
- SLC16A11 (solute carrier family 16 member 11): involved in, IEA

Further genes annotated to more specific terms (3):
- MPC1 (mitochondrial pyruvate carrier 1)
- MPC2 (mitochondrial pyruvate carrier 2)
- MPC1L (mitochondrial pyruvate carrier 1 like)

Identifier: GO:1901475
Synonyms: pyruvate membrane transport
Parent terms: is a pyruvate transport; is a carboxylic acid transmembrane transport
Child terms with annotated genes: pyruvate import into mitochondria (3)
